Gene list: Hay-Wells syndrome
Species: Homo sapiens
Database: Enrichr library Rare Diseases GeneRIF ARCHS4 Predictions
Set type: genes associated with a disease
Resource: https://www.ncbi.nlm.nih.gov/gene/about-generif

Genes (200):
SERINC2, KRT5, EXT2, LMNB2, ESRP1, PNLIPRP3, PKP1, DSG1, SACK1G, FGFBP1, TACSTD2, PLXNA1, HDGF, KPRP, LAMB3, ADGRF4, CDH3, ITGA6, KRT15, CTNNA1, YAP1, SERPINB13, CLDN1, CERS3, KRT17,
ACTN1, LAMC1, KRT6C, GPR87, GANAB, DSG3, CPA4, CDC42BPB, SERPINH1, RARG, PTBP1, ASPRV1, CLCA2, PTPRK, MYO1B, TP63, IRF6, MYOF, IVL, DMKN, LGALS7, ALOXE3, JPT2, IGSF3, CALML5,
GJB3, KHSRP, ZNF750, FLG, GRHL3, LIMA1, SBSN, SEMA3F, DSP, GJB6, LY6G6C, TM9SF3, GIPC1, CNOT12, FAT2, SLC7A1, F3, KRTDAP, RAD23B, SERPINB12, ACTN4, PPL, SERPINA12, LCE6A, MICALL1,
KRT77, BPIFC, COL7A1, SDC1, RRBP1, POF1B, KLK5, KRT75, CDSN, GPR107, ALS2CL, AMOTL1, SACK1B, LSR, PTPRF, COL17A1, FKBP10, CAPNS2, ABCA12, IRS1, CLTB, SFN, APP, CWH43, DSC2,
ZDHHC5, DAG1, NHSL3, AJUBA, CALML3, CD9, SH3PXD2A, SH3BP4, LCE2D, SNX33, TRIM29, GNG12, LAMC2, KIRREL1, JUP, CTNND1, SERPINB5, GJB5, CDH1, SACK1H, KLF5, ICMT, SHC1, KRT16, LCE1C,
WFDC5, PTHLH, ANXA8L1, ANXA8, AHNAK2, ITGB5, MARVELD1, ITGA2, IL20RB, GJB4, FLNB, PLCB3, KLK7, PXDN, KCTD11, NCCRP1, LORICRIN, LAD1, KRT2, FZD6, KRT6A, KRT14, TPM4, FLG2, IFFO2,
ITGB1, EXT1, NACC1, GJB2, KRT1, PTK7, KRT6B, TNS4, LAMA3, OSMR, CAPN1, ITGA3, PGLYRP3, KPLCE, PERP, LGALS7B, DSC1, NIBAN2, CSTA, LYPD3, GPC1, HDLBP, NECTIN1, NDST1, NFE2L1,
FERMT1, LCE1E, SLC39A7, MYO1C, PKP3, HR, LRRC59, UBE3C, STK24, SPINT1, AQP3, MMP10, EIF4G1, DSG2, GJA1, HAS3, LCE2C, DSC3, S100A14, SEC61A1, LCE2B, AADACL2, CEP170B, ARHGEF5, DUOXA1
